positive regulation of catecholamine secretion
Sus scrofa, Gene Ontology annotations

Any process that activates or increases the frequency, rate or extent of the regulated release of a catecholamine.

Identifier: GO:0033605
Synonyms: up regulation of catecholamine secretion; up-regulation of catecholamine secretion; upregulation of catecholamine secretion
Parent terms: is a regulation of catecholamine secretion; is a positive regulation of amine transport; is a positive regulation of secretion by cell
Regulates: positively regulates catecholamine secretion
Child terms with annotated genes: positive regulation of norepinephrine secretion (1); positive regulation of epinephrine secretion (1)
Aspect: biological process
Evidence codes: ISS sequence or structural similarity

Genes annotated directly (1):
- KCNB1 (potassium voltage-gated channel subfamily B member 1): involved in, ISS

Further genes annotated to more specific terms (1):
- CARTPT (CART prepropeptide)
